Parabrachial nucleus, medial division, external medial part
Mus musculus, Enrichr library Allen Brain Atlas

Set type: genes expressed above or below the brain average in a brain structure
Resource: http://www.brain-map.org/

Up-regulated or higher (301):
Slc19a2, Rnd3, Ppl, Il10ra, Ak8, Ms4a1, Ap4e1, Dpep3, Cpvl, Nfe2l3, Dcaf10, Foxp3, Itprid1, Tmem238, Garin2, Faim, Pdcd2, Recql, Upp2, Aktip, Csf1, Meis3, Pard3b, Mecp2, Pcp2,
Saxo6, Gdf3, Epc2, Gstm4, Ccr3, Upk2, Slc6a4, Orc5, Cenpn, Pxn, Gpr68, Exph5, Cdx4, Gja5, Nop14, Cad, Adnp, Ankrd16, CLCA4, Fstl1, Commd9, Nox1, Wdr54, Apln, Irak1bp1,
Orc3, Ndufb4, Cd209b, Cldnd2, Pla2g2f, Oprk1, Rhbdl2, Sesn2, Elk4, Gsc, Zfp82, Neurod1, Nsun3, Esrp2, Cpap, Ubd, Stk17b, Klk10, Irx4, Pgm3, Rgr, Top1mt, Esrrb, Pcolce2, C17ORF99,
CCT8L2, Ranbp6, Hccs, S100a1, Gal3st1, Cables2, Rnf5, C5ORF22, Hibch, Ly86, Ltbp1, Tpbg, Pkp3, Slc25a13, Syt3, Wnk4, Dnajc12, Mutyh, Nalcn, Ghrl, Icmt, Eaf1, Cdh15, ZNF266, Dbt,
Hars1, C9ORF50, Drd5, Dpf3, Trim14, Mms22l, Tcerg1l, Ubr7, Lama1, Igsf10, Map7d3, Tmem41a, Zmym1, Sall2, Col18a1, Pitpnm1, Lcat, Krt40, Nxph4, Cubn, Itgb1bp2, Fbxo40, C14ORF93, Sgpp2, Tigd2,
Als2, Pstpip2, Fmod, ZNF420, ZNF449, Tchp, Crygn, Kctd10, Cd84, Zbtb8os, Gmppb, Trex2, Trim47, Myo1d, Msto1, Rere, Mipol1, Sema3d, Itga3, Myorg, Nipbl, Mcoln3, Klhl8, Nog, Esr1,
Nol9, Mocs3, B3galnt2, Myom2, Fbxw10, Mmp24, Ttll5, Bcl7b, Cldn17, Abcc10, Oprm1, Trpc3, Ccdc14, Zfp521, Rpgrip1l, Zfp335, Rbak, Lrrc1, Fbxo24, LOC101928991, Serpine1, Aqp9, Or51i1, Rce1, Krt39,
Kmo, Nop10, Unc13d, Prr5l, Tnni3, N4bp2, Aida, Plod1, Slc34a2, Mta3, Krt26, Rhbdd3, Ripor3, Tmem202, Spr, Hbp1, Slc1a6, Slc9a3, Ano10, Golga4, Pear1, Ddb2, Tmem128, Usp25, Higd1a,
Itga9, Degs1, Cisd2, Itgae, Nup210l, Aste1, Llph, Arhgap36, Zcchc4, C1ORF112, C10ORF10, Brms1, Lilrb4a, Tigd5, Rps6ka1, Pla2g1b, Esrrg, Itih4, Wtap, Tmem207, Treml1, Fchsd1, Sat1, Dhtkd1, Tspo2,
Kirrel1, Pcdh9, Golim4, Cgrrf1, Sumo3, Gimap1-gimap5, PCDHGB3, Fam107a, C3ORF14, Fabp2, Pth, Hjv, Fam47c, Enpp4, Pcdha2, Gpr63, Iqcb1, Calcb, Lpcat2, Nsun4, Ube2u, Vps50, Zmat1, LOC100129924, Tmem150b,
Mex3c, Zdhhc1, Tube1, Phtf1, C7ORF55, Plau, Zp2, Wdr59, Apeh, Cfap184, Edn1, Tmc2, Ganc, Pcsk1, Zfp143, Asb17, Plpp4, Thg1l, Myadml2, Hbegf, Mgat4c, S100a3, Neurod4, Zfand5, Il4ra,
Oas2, B3gnt5, Gng13, Vgll2, Klhl1, Cep290, Tbp, Slc12a1, Rhobtb1, Myh7, Or5ar1, Sem1, Fchsd2, Cpm, Zfp30, Scrg1, Trim36, Gpld1, Fez2, Glud1, Pfkfb2, Saxo2, Arfgef2, Wnt10b, Hmgxb4,
Itgb1bp1

Down-regulated or lower (300):
Abl2, Acot8, Acvr1c, Adam17, Adamts13, Adamts15, Adcy6, ADH1C, Adra2b, Agr2, Agr3, Alkbh3, Alpi, Angel2, Ankrd28, Ano2, Anxa13, Ap1g1, Ap3b1, Araf, Arhgap30, Arrdc2, Asnsd1, Atg9b, Bach2,
Baiap2l2, Bhlhe23, Bhmt, Bnip2, Bspry, Btk, C10ORF62, C11ORF94, C16ORF96, C1ORF85, C3ORF52, C9ORF142, Cadm2, Casp8ap2, Ccdc134, Ccnb2, Ccnj, Cd19, Cd320, Cd46, Cd5l, Cd80, Cd86, Cdrt4, Cenpo,
Cfap251, Ciao3, Cldn19, Cldn6, Clec4g, Clrn3, Col6a2, COMMD3-BMI1, Coq8b, Crabp1, Crabp2, Crebzf, Crip1, Ctla4, Cwh43, Cyp17a1, CYP3A5, Cyth2, Dapl1, Dio3, Dpm3, Drc11, Eddm3b, Eef1b2, Ehd2,
Eif4enif1, Emcn, Engase, Epsti1, Ercc8, Exosc2, Farp2, Fbxw4, Fermt2, Fgf15, Flrt1, Fshr, Fzd2, Gas2l1, Gask1a, Gemin5, Gfra3, Glipr2, Gp6, Gpr179, Gpr55, Gpx8, Grhl2, Grxcr2, Gtf3c5,
Gucy1b1, Hacd4, Hal, Hebp2, Hgfac, Hlx, Hnf4g, Hpx, Hrh4, Hydin, Igsf8, Il12rb1, Il13ra1, Il17b, Il34, Il7r, Irf6, Itga1, Kcnh6, KIAA1751, Klk7, Kremen2, Krt17, Krt6b, Krtcap3,
Lcn10, Lipc, Liph, Lpar5, Lrit2, Lrr1, Lrrc42, Lsm10, Ltf, Lypd3, Lypd6, Lyplal1, Lyzl4, Maml3, Map3k10, Mbl2, Mcm2, Med7, Mefv, Meig1, Mkrn1, Mos, Mpzl2, Mrps23, Mtbp,
Mtch1, Mtfr1, Mtif2, Mtmr10, Musk, Mycbpap, Myo3b, Nadsyn1, Nck2, Ndufa7, Nemp1, Neurl4, Nfatc2ip, Ninj2, Nkain2, Nkain3, Nnmt, Npy2r, Nxph2, Or10c1, Or10q1, Or2t1, Or2t6, OR4C45, Or6f1,
Or6n1, Parp9, Peli1, Pgpep1l, Phf7, Pik3c2a, Pkd1l1, Pkp4, Pla2g4a, Plac1, Plekhm1, Pnma2, Pnrc2, Poglut2, Pold1, Pou4f3, Ppef2, Ppih, Ppp1r9a, Pprc1, Prdm9, Prph2, Prr9, Psmb8, Pudp,
Pus10, Pwp1, Qprt, Rab11fip3, Ramp2, Rbm4b, Rcc1l, Rfesd, Rfx3, Rhoc, Riok1, Rlbp1, Rnf144a, Rnf186, Rnf2, Sag, Rpa3, Rpap3, Rpl30, Rras, RSPH3, Rspo2, Scn7a, Scube3, Sectm1b,
Serinc4, Setbp1, Sfxn2, Shmt1, Slc10a1, Slc11a1, Slc1a5, Slc1a7, Slc25a32, Slc25a35, Slc25a44, Slc25a47, Slc2a4, Slc2a9, Slc44a4, Slc44a5, Slc66a1, Slc7a7, SLCO6A1, Smyd1, Snai3, Spaca1, Spcs2, Spef1, Sspn,
Stoml3, Stxbp2, Svbp, Syce3, Taf7l, Tapbpl, Tent5b, Tfap2d, Tfdp2, Thsd4, Thumpd1, Tlr9, TMEM110-MUSTN1, Tmem160, Tmem183a, Tmem53, Tmem79, Tmprss11d, Tnfaip8l1, Tnfsf15, Tnfsf8, Toe1, Trib3, Trip13, Trpv1,
Tsga13, Tspan33, Txndc12, Uggt2, Ung, Upf3b, Uqcrq, Utp18, Vip, Vkorc1, Vps11, Vps4a, Vps54, Wbp2nl, Wdr74, Wdr86, Wdsub1, Wee2, Wfdc5, Xkr5, Xrcc2, Zc3h10, Zfp263, ZNF7, ZNF790
